Transcription factor: ZSCAN26 (zinc finger and SCAN domain containing 26)
Species: Homo sapiens
Database: ChEA3 tissue library, other lower GI
Content: genes co-expressed with the factor in samples of this tissue

Co-expressed genes (300):
WDR48, RNF38, MAP3K7, ZKSCAN8, ZMYND11, ZNF12, SOS1, EIF4G2, RYK, MEX3C, ZNF45, BTBD1, DMTF1, LATS1, TENT2, OSBPL9, ZC3H11A, MAPK8, RASA1, SF3B1, CEP120, EPC2, CDC23, WDR26, CUL3,
ATF2, SEPTIN2, TNKS2, CSDE1, SMAD4, TNKS, MED23, ZFP62, SLC35A5, ZFYVE9, COG6, KLHL9, WAC, SLC71A1, ZFP28, RBM12, ATAD1, GTF3C4, SMARCA5, FRS2, ZNF227, ATMIN, PRKD3, UBE3A, PLEKHA8,
FOXJ3, UBE4A, MATR3, RABEP1, INPP5F, SP3, SMARCAD1, RCBTB2, PDS5A, XPO4, NFYA, SS18, TRAPPC11, TOP2B, PCNX4, MIB1, RALGAPB, PLRG1, UBTD2, SPIN1, IPO8, AKAP11, ZNF41, ZBTB33, FAN1,
UBXN2B, OGT, PRKAR1A, POLR2B, SEC24B, BRAF, FKTN, ZNF146, INTS6L, FHIP2A, RFX7, TCF12, HCFC2, NCBP1, MINDY3, POLR2M, NEMP1, PDCD6IP, PAIP1, ZNF354C, ZBTB1, ZBTB11, HECTD2, WDR75, WDR47,
ZNF25, TMEM106B, YTHDC2, VPS54, ZNF17, TOPBP1, PPP3CB, DDX17, TMED8, LRP6, NPEPPS, POGK, TPP2, RPRD1A, AFF4, ITGB1, ZMYM2, BPNT2, CLOCK, PJA2, SPART, RANBP9, RMP64, YWHAQ, POGLUT3,
CRYZP1, LTN1, CCDC14, CAMSAP2, KLHL12, HNRNPLL, PRRC1, ZFR, QSER1, MAP4K5, DESI2, DHX15, MSL2, CPSF6, GNPDA2, MARCHF7, DYRK1A, SMAD5, RB1, FBXO3, PTAR1, KATNAL1, ADNP, DCLRE1A, ZC3H7A,
PRKCI, NEDD1, WDR41, BICRAL, SLC30A9, TRPC1, MANEA, RC3H2, ZNF75D, AP1G1, GSPT1, MAP4K3, NUP133, RARS2, FBXO11, RNF150, ZFP1, POT1, INTS8, GSK3B, USPL1, CUL4B, ZXDB, EFCAB14, TASOR,
RNF139, MBTD1, FBXL3, FBXW2, SOCS5, RCOR3, USO1, CEP95, PYGO1, KLF12, IMPACT, DIS3, RBBP9, COG3, TADA1, CACHD1, LEMD3, SACM1L, ZNF510, MED13, TRIM33, ZNF84, UBA3, MIA3, CCDC6,
ZNF655, MEF2A, WDFY1, ANKRD28, UBE2D3, EIF3E, ABCA11P, XPO1, DZIP3, GABPA, PUM2, HECTD1, UBQLN1, GRSF1, NHLRC2, ZNF638, HAUS6, PKD2, RBM26, MFN1, ZNF112, ZFX, MOSPD2, SLC30A6, RAB3GAP2,
TIA1, ZBTB5, ZMYM4, COPB1, ICE1, C2CD5, STAG1, ADAM17, MON2, SPAG9, ASF1A, CDH12P2, PGM3, CAND1, TAB2, NSMAF, NMD3, ZNF644, BTBD10, FBXO30, HBP1, DCTN4, NUP54, SNX13, TUSC3,
RP11-835E18.4, LANCL1, MAP2K4, MCMBP, ZNF627, GUF1, NUP58, ATP6V1C1, KLHL7, WDR11, PRDM10, FAM13B, CSRNP2, CDK19, PAFAH1B1, ZW10, CHM, ZNF697, ZNF248, GTF2H1, KIDINS220, CUL2, PRMT3, OPA1, SEC23IP,
RBM27, BMI1, RPRD1B, PTGR3, HP1BP3, PIK3R4, SLC71A2, EPM2AIP1, ZNF184, MTMR2, ELP1, STRN, WDR35, VEZF1, ZBTB44, CNOT6, LNPK, MARCHF5, ZNF709, SNX14, GOPC, TNPO1, PAXBP1, CCNJ, SCFD1
